# KNL1 complex

Organism: Homo sapiens
Source: HGNC gene groups

Members (2):
- KNL1 (kinetochore scaffold 1)
- ZWINT (ZW10 interacting kinetochore protein)

Identifier: HGNC group 1575
Parent terms: subgroup of KMN network
